GO term: positive regulation of macroautophagy
Species: Caenorhabditis elegans
Database: Gene Ontology annotations
Description: Any process, such as recognition of nutrient depletion, that activates or increases the rate of macroautophagy to bring cytosolic macromolecules to the vacuole/lysosome for degradation.
Identifier: GO:0016239
Synonyms: positive regulation of starvation-induced autophagy; up regulation of macroautophagy; up-regulation of macroautophagy; upregulation of macroautophagy
Parent terms: is a positive regulation of autophagy; is a regulation of macroautophagy
Regulates: positively regulates macroautophagy
Child terms with annotated genes: positive regulation of autophagosome maturation (2); positive regulation of xenophagy (1); positive regulation of autophagosome assembly (4)
Aspect: biological process
Evidence codes: IBA biological aspect of ancestor; IDA direct assay; IMP mutant phenotype

Genes annotated directly (6):
- hsf-1 (Heat shock transcription factor hsf-1): involved in, IMP PMID:28198373
- epg-7 (Autophagy-related protein 11 C-terminal domain-containing protein): involved in, IDA (happens during WBls:0000003) PMID:23530068
- sesn-1 (Sestrin homolog): involved in, IBA
- pha-4 (Defective pharyngeal development protein 4): involved in, IMP PMID:21906946
- lipl-4 (Lipase lipl-4): involved in, IMP PMID:21906946
- hlh-30 (Helix-loop-helix protein 30): involved in, IMP (happens during response to heat) PMID:28198373

Further genes annotated to more specific terms (6):
- rbg-1 (Rab3 GTPase-activating protein catalytic subunit)
- rsks-1 (Ribosomal protein S6 kinase beta)
- atg-7 (Ubiquitin-like modifier-activating enzyme ATG7)
- lgg-2 (Protein lgg;Protein lgg-2)
- lgg-1 (Protein lgg-1)
- mtm-3 (Phosphatidylinositol-3,5-bisphosphate 3-phosphatase MTMR3)
